Organism: Caenorhabditis elegans
Source: WormEnrichr library Phenotypes WormBase 2018
Set type: genes associated with a phenotype

Genes (29):
- pign-1 (GPI ethanolamine phosphate transferase 1)
- mig-5 (Segment polarity protein dishevelled homolog mig-5)
- arx-7 (Actin-related protein 2/3 complex subunit 5)
- hmp-1 (Alpha-catenin-like protein hmp-1;Vinculin)
- unc-3 (Transcription factor unc-3)
- wsp-1 (CRIB domain-containing protein)
- ect-2 (Protein ECT2)
- hda-1 (Histone deacetylase 1)
- ulp-2 (Ubiquitin-like protease 2;Ubiquitin-like protease family profile domain-containing protein)
- vab-1 (Ephrin receptor 1)
- arx-2 (Actin-related protein 2)
- hmr-1 (Cadherin-related hmr-1)
- zen-4 (Kinesin-like protein)
- let-502 (Rho-associated protein kinase let-502)
- ani-1 (Anillin-like protein 1)
- Y71F9AL.6 (Protein PBN1)
- nmy-2 (Myosin-11)
- hmp-2 (Armadillo/beta-catenin-like repeat protein;Beta-catenin-like protein hmp-2)
- arx-6 (putative actin-related protein 2/3 complex subunit 4)
- wve-1 (WH2 domain-containing protein;Wiskott-Aldrich syndrome protein family member)
- apr-1 (Adenomatous polyposis coli protein;Adenomatous polyposis coli protein-related protein 1)
- rho-1 (Ras-like GTP-binding protein rhoA)
- arx-4 (putative actin-related protein 2/3 complex subunit 2)
- Y52B11A.11 (DE-cadherin-like Ig-like domain-containing protein)
- mlc-4 (Myosin regulatory light chain)
- cdk-1 (Cyclin-dependent kinase 1)
- hlh-14 (Helix-loop-helix protein 14)
- arx-5 (putative actin-related protein 2/3 complex subunit 3)
- mab-20 (Semaphorin-2A)

Gene set: ventral closure defective WBPhenotype:0001908
